Organism: Candida albicans SC5314
Source: Candida Genome Database phenotype annotations

Genes whose perturbation gives this phenotype (1):
- CDR2 (Cdr2p): overexpression, homozygous diploid, classical genetics PMID:24060867

Phenotype: chemical compound excretion: increased (berberine)
Parent terms: is a chemical compound excretion: increased
